# GOBP_REGULATION_OF_EOSINOPHIL_MIGRATION

Organism: Mus musculus
Source: MSigDB 2026.2.Mm, GO biological process

regulation of eosinophil migration

Members (7):
- Adam8 (a disintegrin and metallopeptidase domain 8)
- Dapk2 (death-associated protein kinase 2)
- Il4 (interleukin 4)
- Ptger4 (prostaglandin E receptor 4 (subtype EP4))
- Cd300a (CD300A molecule)
- Ptgdr2 (prostaglandin D2 receptor 2)
- Ccl24 (C-C motif chemokine ligand 24)

Exact source: GO:2000416
